# Otx2 (orthodenticle homeobox 2) (part 4 of 4)

Organism: Mus musculus
Source: TFLink, small- and large-scale evidence

Targets, continued:
Setd2 Setd3 Setd5 Setd6 Setdb2 Setx Sez6 Sez6l2 Sf1 Sf3a1 Sf3a2 Sf3a3 Sf3b1 Sf3b2 Sf3b3 Sf3b4 Sf3b5 Sf3b6 Sfi1 Sfmbt1 Sfmbt2 Sfn Sfpq Sfr1 Sfrp1
Sfrp2 Sfrp4 Sfswap Sft2d1 Sft2d2 Sftpa1 Sftpd Sfxn1 Sfxn2 Sfxn3 Sfxn5 Sgca Sgcd Sgce Sgcz Sgf29 Sgip1 Sgk1 Sgk3 Sgms1 Sgms2 Sgo1 Sgo2 Sgo2b Sgpl1
Sgpp1 Sgsh Sgsm1 Sgsm2 Sgsm3 Sgta Sgtb Sh2b1 Sh2b2 Sh2b3 Sh2d1a Sh2d3c Sh2d4b Sh2d5 Sh2d6 Sh2d7 Sh3bgrl Sh3bgrl2 Sh3bp1 Sh3bp2 Sh3bp4 Sh3bp5l Sh3d19 Sh3gl1 Sh3gl2
Sh3gl3 Sh3glb1 Sh3kbp1 Sh3pxd2b Sh3rf3 Sh3tc1 Sh3yl1 Shank2 Shank3 Sharpin Shb Shc1 Shc2 Shc3 Shc4 Shcbp1l Shd She Shf Shfl Shisa3 Shisa4 Shisa5 Shisa7 Shisal1
Shkbp1 Shld1 Shld2 Shmt1 Shmt2 Shoc2 Shox2 Shprh Shq1 Shroom2 Shroom3 Shroom4 Siae Siah1a Siah1b Siah2 Siah3 Sidt1 Sidt2 Sigmar1 Sik1 Sik2 Sik3 Sike1 Sil1
Sim1 Simc1 Sin3a Sin3b Sinhcaf Sipa1 Sipa1l1 Sipa1l3 Sir2l1 Siral2 Sirpa Sirpb1a Sirt1 Sirt2 Sirt3 Sirt4 Sirt6 Sirt7 Siva1 Six1 Six2 Six3 Six4 Six5 Six6
Ska1 Ska2 Ska3 Skap1 Skap2 Ski Skic3 Skic8 Skida1 Skil Skint5 Skp1 Skp2 Slain1 Slain2 Slamf1 Slamf6 Slamf7 Slamf8 Slamf9 Slbp Slc10a3 Slc10a4 Slc10a5 Slc10a7
Slc11a2 Slc12a1 Slc12a2 Slc12a4 Slc12a5 Slc12a6 Slc12a7 Slc12a8 Slc12a9 Slc13a2 Slc13a3 Slc13a4 Slc15a2 Slc15a3 Slc15a4 Slc16a1 Slc16a10 Slc16a2 Slc16a3 Slc16a4 Slc16a5 Slc16a6 Slc16a8 Slc16a9 Slc17a1
Slc17a3 Slc17a4 Slc17a6 Slc17a9 Slc18a1 Slc18a3 Slc18b1 Slc19a1 Slc19a2 Slc19a3 Slc1a1 Slc1a2 Slc1a3 Slc1a4 Slc1a5 Slc1a7 Slc20a1 Slc20a2 Slc22a15 Slc22a20 Slc22a21 Slc22a22 Slc22a23 Slc22a28 Slc22a29
Slc22a30 Slc22a4 Slc22a5 Slc23a2 Slc23a4 Slc24a1 Slc24a2 Slc24a3 Slc24a4 Slc24a5 Slc25a1 Slc25a10 Slc25a12 Slc25a13 Slc25a14 Slc25a15 Slc25a16 Slc25a17 Slc25a18 Slc25a19 Slc25a20 Slc25a21 Slc25a22 Slc25a23 Slc25a25
Slc25a26 Slc25a27 Slc25a28 Slc25a29 Slc25a3 Slc25a30 Slc25a32 Slc25a34 Slc25a35 Slc25a36 Slc25a38 Slc25a39 Slc25a4 Slc25a40 Slc25a41 Slc25a42 Slc25a44 Slc25a45 Slc25a46 Slc25a5 Slc25a51 Slc25a53 Slc26a1 Slc26a10 Slc26a11
Slc26a3 Slc26a5 Slc26a6 Slc26a7 Slc27a1 Slc27a2 Slc27a3 Slc27a4 Slc27a5 Slc27a6 Slc28a3 Slc29a1 Slc29a2 Slc29a3 Slc2a1 Slc2a12 Slc2a13 Slc2a3 Slc2a6 Slc2a8 Slc2a9 Slc30a1 Slc30a10 Slc30a2 Slc30a3
Slc30a4 Slc30a5 Slc30a6 Slc30a7 Slc30a9 Slc31a1 Slc31a2 Slc33a1 Slc33a2 Slc34a1 Slc35a1 Slc35a3 Slc35a4 Slc35a5 Slc35b1 Slc35b2 Slc35b3 Slc35b4 Slc35c1 Slc35e1 Slc35e2 Slc35e3 Slc35e4 Slc35f1 Slc35f2
Slc35f4 Slc35f5 Slc35g1 Slc35g2 Slc35g3 Slc35h1 Slc36a1 Slc37a1 Slc37a2 Slc37a3 Slc37a4 Slc38a1 Slc38a10 Slc38a12 Slc38a2 Slc38a3 Slc38a4 Slc38a6 Slc38a7 Slc38a8 Slc38a9 Slc39a1 Slc39a10 Slc39a11 Slc39a12
Slc39a13 Slc39a14 Slc39a2 Slc39a3 Slc39a4 Slc39a5 Slc39a6 Slc39a8 Slc39a9 Slc3a2 Slc40a1 Slc41a1 Slc41a2 Slc43a1 Slc43a2 Slc44a1 Slc44a2 Slc44a3 Slc44a4 Slc45a3 Slc45a4 Slc46a1 Slc46a3 Slc47a1 Slc48a1
Slc49a4 Slc4a1 Slc4a10 Slc4a11 Slc4a1ap Slc4a2 Slc4a3 Slc4a4 Slc4a5 Slc4a7 Slc4a8 Slc52a2 Slc52a3 Slc5a10 Slc5a11 Slc5a4a Slc5a5 Slc5a6 Slc5a7 Slc5a9 Slc60a1 Slc60a2a Slc60a2b Slc60a2c Slc66a1
Slc66a2 Slc66a3 Slc67a2 Slc68a1 Slc68a2 Slc6a13 Slc6a15 Slc6a16 Slc6a17 Slc6a2 Slc6a20b Slc6a21 Slc6a3 Slc6a4 Slc6a5 Slc6a6 Slc6a7 Slc6a8 Slc6a9 Slc71a2 Slc72a1 Slc75a1 Slc7a1 Slc7a11 Slc7a14
Slc7a3 Slc7a5 Slc7a7 Slc7a8 Slc8a3 Slc8b1 Slc9a1 Slc9a2 Slc9a3 Slc9a4 Slc9a5 Slc9a7 Slc9a8 Slc9a9 Slc9b1 Slc9d1 Slco1a5 Slco1b2 Slco2a1 Slco4a1 Slco4c1 Slco5a1 Slf1 Slf2 Slfn4
Slfn5 Slfn8 Slfn9 Slirp Slit2 Slit3 Slitrk1 Slitrk2 Slitrk4 Slk Slmap Slpi Sltm Slu7 Slx1b Slx4 Slx4ip Slx9 Smad1 Smad2 Smad3 Smad4 Smad5 Smad6 Smad7
Smagp Smap1 Smap2 Smarca4 Smarca5 Smarcad1 Smarcal1 Smarcb1 Smarcc1 Smarcc2 Smarcd1 Smarcd2 Smarcd3 Smarce1 Smc1a Smc1b Smc2 Smc3 Smc4 Smc6 Smchd1 Smco1 Smco4 Smcp Smcr8
Smdt1 Smg1 Smg5 Smg6 Smg7 Smg9 Smim1 Smim11 Smim12 Smim13 Smim14 Smim15 Smim17 Smim18 Smim19 Smim20 Smim26 Smim29 Smim30 Smim33 Smim35 Smim43 Smim45 Smim5 Smim7
Smim8 Smim9 Smndc1 Smo Smoc1 Smox Smpd1 Smpd2 Smpd3 Smpd4 Smpd5 Smpdl3b Smr3a Sms Smtn Smtnl2 Smu1 Smurf1 Smurf2 Smyd1 Smyd2 Smyd3 Smyd4 Smyd5 Snai1
Snai2 Snai3 Snap23 Snap25 Snap29 Snap47 Snap91 Snapc1 Snapc2 Snapc3 Snapc4 Snapc5 Snapin Sncaip Sncb Snd1 Sned1 Snf8 Snhg11 Snhg16 Snip1 Snn Snph Snrk Snrnp200
Snrnp25 Snrnp27 Snrnp35 Snrnp40 Snrnp48 Snrnp70 Snrpa Snrpa1 Snrpb Snrpb2 Snrpc Snrpd1 Snrpd2 Snrpd3 Snrpe Snrpf Snrpg Snrpn Sntb1 Sntb2 Sntg1 Snupn Snurf Snw1 Snx1
Snx10 Snx11 Snx12 Snx13 Snx14 Snx15 Snx16 Snx17 Snx18 Snx19 Snx2 Snx21 Snx24 Snx25 Snx27 Snx29 Snx3 Snx30 Snx32 Snx33 Snx4 Snx5 Snx6 Snx7 Snx8
Soat1 Soat2 Socs1 Socs2 Socs3 Socs4 Socs5 Socs7 Sod1 Sod2 Sohlh1 Son Sorbs2 Sorbs3 Sorcs2 Sord Sorl1 Sort1 Sos1 Sos2 Sowahb Sox1 Sox11 Sox12 Sox14
Sox15 Sox17 Sox18 Sox21 Sox30 Sox4 Sox6 Sox8 Sox9 Sp1 Sp100 Sp140l2 Sp2 Sp3 Sp4 Sp5 Sp6 Spa17 Spaca6 Spaca9 Spag11 Spag16 Spag4 Spag5 Spag6
Spag8 Spag9 Sparc Spart Spast Spata1 Spata13 Spata17 Spata18 Spata2 Spata20 Spata21 Spata24 Spata2l Spata3 Spata31 Spata31d1a Spata31d1b Spata31d1d Spata31d1e Spata31e2 Spata31f3 Spata33 Spata4 Spata45
Spata6 Spata6l Spata7 Spata9 Spats2 Spats2l Spc24 Spc25 Spcs1 Spcs2 Spcs3 Spdl1 Spdya Spdye4b Specc1 Specc1l Spef1 Spef2 Speg Spesp1 Spg11 Spg21 Spg7 Sphk1 Sphk2
Sphkap Spic Spice1 Spidr Spin2c Spin4 Spindoc Spink1 Spink10 Spink2 Spink5 Spink8 Spint1 Spint2 Spire1 Spire2 Spmap2 Spmap2l Spmip10 Spmip11 Spmip2 Spmip6 Spmip7 Spmip8 Spns1
Spns2 Spo11 Spon1 Spon2 Spop Spopfm1 Spopl Spout1 Spp1 Sppl2a Sppl2b Sppl3 Spr Spred1 Spred2 Spred3 Spring1 Sprn Sprr2i Sprr5 Sprtn Spry1 Spry2 Spry4 Spryd3
Spsb2 Spsb3 Spsb4 Spta1 Sptan1 Sptb Sptbn1 Sptbn2 Sptbn4 Sptlc1 Sptlc2 Sptlc3 Sptssa Spty2d1 Sqle Sqor Sqstm1 Sra1 Srarp Srbd1 Src Srcap Srcin1 Srd5a1 Srd5a3
Srebf1 Srebf2 Srek1 Srek1ip1 Srf Srfbp1 Srgap1 Srgap2 Srgap3 Sri Srl Srp14 Srp19 Srp68 Srp72 Srp9 Srpk1 Srpk2 Srpra Srprb Srpx2 Srr Srrd Srrm1 Srrm2
Srrm3 Srrm4 Srrt Srsf1 Srsf10 Srsf11 Srsf12 Srsf2 Srsf4 Srsf5 Srsf6 Srsf7 Srsf9 Srxn1 Ss18 Ss18l1 Ss18l2 Ssb Ssbp1 Ssbp2 Ssbp3 Ssbp4 Ssc4d Ssh1 Ssh2
Ssmem1 Ssna1 Sspo Ssr1 Ssr2 Ssr3 Ssr4 Ssrp1 Ssx2ip St13 St14 St18 St3gal1 St3gal2 St3gal3 St3gal4 St3gal5 St3gal6 St6gal1 St6galnac2 St6galnac3 St6galnac5 St6galnac6 St7 St7l
St8sia1 St8sia2 St8sia3 St8sia4 St8sia5 Stab1 Stab2 Stac2 Stac3 Stag1 Stag2 Stag3 Stam Stam2 Stambp Stambpl1 Stard10 Stard13 Stard3 Stard3nl Stard4 Stard5 Stard6 Stard7 Stard9
Stat3 Stat5b Stat6 Stau1 Stau2 Stc2 Steap1 Steap2 Steap3 Stfa3 Stil Stim1 Stim2 Stimate Stip1 Stk10 Stk11 Stk11ip Stk16 Stk17b Stk24 Stk25 Stk3 Stk32b Stk32c
Stk35 Stk36 Stk38 Stk39 Stk4 Stk40 Stkld1 Stmn1 Stmn2 Stmn3 Stn1 Stom Stoml1 Stoml2 Ston1 Ston2 Stox2 Stpg1 Stpg2 Stpg4 Stra6 Stra6l Strada Stradb Strap
Strbp Strc Strip1 Strip2 Strn3 Strn4 Stt3a Stt3b Stub1 Stum Stx12 Stx16 Stx18 Stx1a Stx1b Stx2 Stx3 Stx4a Stx5a Stx6 Stx7 Stx8 Stxbp2 Stxbp3 Stxbp4
Stxbp5 Stxbp5l Stxbp6 Styk1 Styx Styxl1 Styxl2 Sub1 Sucla2 Suclg1 Suclg2 Sucnr1 Suco Suds3 Sufu Sugct Sugp1 Sugp2 Sugt1 Sulf1 Sulf2 Sult1b1 Sult1d1 Sult1e1 Sult5a1
Sult6b1 Sumf1 Sumf2 Sumo1 Sumo2 Sumo3 Sun1 Sun3 Supt16 Supt20 Supt3 Supt4a Supt5 Supt6 Supt7l Supv3l1 Surf1 Surf2 Surf4 Surf6 Susd1 Susd2 Susd3 Susd4 Susd5
Susd6 Suv39h1 Suv39h2 Suz12 Sv2b Sv2c Sval2 Svbp Svil Svip Svop Svopl Svs3b Swi5 Swsap1 Swt1 Syap1 Syce2 Sycn Sycp2l Syde2 Syf2 Syk Sympk Syn1
Syn3 Syna Syncrip Syndig1 Syndig1l Syne1 Syne2 Syne3 Syne4 Syngap1 Syngr1 Syngr2 Syngr3 Syngr4 Synj1 Synj2 Synj2bp Synm Synpo Synpo2 Synpo2l Synpr Synrg Syp Sypl1
Sypl2 Sys1 Syt1 Syt10 Syt11 Syt12 Syt14 Syt15 Syt17 Syt2 Syt3 Syt4 Syt5 Syt7 Syt8 Syt9 Sytl2 Syvn1 Szrd1 Szt2 Taar2 Taar5 Taar6 Taar7b Taar7e
Tab1 Tab2 Tab3 Tac1 Tac4 Tacc1 Tacc2 Tacc3 Taco1 Tacr1 Tacr2 Tada1 Tada2a Tada2b Tada3 Taf1 Taf10 Taf11 Taf12 Taf13 Taf15 Taf1a Taf1b Taf1c Taf3
Taf4 Taf4b Taf5 Taf5l Taf6 Taf6l Taf7 Taf8 Taf9 Tafa2 Tafa3 Tafa4 Tagap Tagln Tagln2 Tagln3 Tal1 Tal2 Taldo1 Tamm41 Tanc1 Tanc2 Tank Taok1 Taok2
Taok3 Tapbp Tapt1 Tarbp1 Tarbp2 Tardbp Tars1 Tars2 Tars3 Tas1r1 Tas1r2 Tas2r124 Tas2r125 Tas2r137 Tas2r138 Tas2r7 Tasor Tasor2 Tasp1 Tatdn1 Tatdn2 Tatdn3 Tax1bp1 Taz Tbata
Tbc1d1 Tbc1d10a Tbc1d10b Tbc1d12 Tbc1d13 Tbc1d14 Tbc1d15 Tbc1d17 Tbc1d19 Tbc1d2 Tbc1d20 Tbc1d22a Tbc1d22b Tbc1d23 Tbc1d24 Tbc1d30 Tbc1d31 Tbc1d32 Tbc1d4 Tbc1d5 Tbc1d7 Tbc1d8 Tbc1d8b Tbc1d9 Tbc1d9b
Tbca Tbcb Tbcc Tbccd1 Tbcd Tbce Tbcel Tbck Tbk1 Tbkbp1 Tbl1x Tbl1xr1 Tbl2 Tbl3 Tbp Tbpl1 Tbpl2 Tbr1 Tbrg1 Tbrg4 Tbx15 Tbx18 Tbx19 Tbx20 Tbx22
Tbx3 Tbx5 Tbxas1 Tc2n Tcaf1 Tcaf2 Tcaf3 Tcaim Tcam1 Tcea1 Tcea2 Tcea3 Tceal7 Tceal8 Tceal9 Tceanc Tceanc2 Tcerg1 Tcerg1l Tcf12 Tcf20 Tcf24 Tcf25 Tcf3 Tcf4
Tcf7 Tcf7l2 Tcfl5 Tchhl1 Tchp Tcim Tcirg1 Tcl1 Tcn2 Tcof1 Tcp1 Tcp11 Tcp11l1 Tcp11l2 Tcp11x2 Tcstv1a Tcstv1b Tcstv2b Tcstv3 Tcta Tcte2 Tctn1 Tctn3 Tdg Tdh
Tdo2 Tdp1 Tdp2 Tdpoz8 Tdrd1 Tdrd12 Tdrd5 Tdrd7 Tdrd9 Tdrkh Tead2 Tec Tecpr1 Tecpr2 Tecr Tectb Tedc1 Tedc2 Teddm2 Tef Tefm Tek Tekt5 Telo2 Ten1
Tenm2 Tenm3 Tenm4 Tent2 Tent4a Tent4b Tent5a Tent5b Tent5d Tep1 Tepsin Terb1 Terf1 Terf2 Terf2ip Tert Tesk1 Tesk2 Tesl1 Tesmin Tet1 Tet2 Tet3 Tex10 Tex12
Tex13b Tex13c2 Tex14 Tex15 Tex19.1 Tex19.2 Tex2 Tex26 Tex261 Tex264 Tex30 Tex44 Tex54 Tex9 Tfam Tfap2c Tfap4 Tfb1m Tfb2m Tfcp2 Tfcp2l1 Tfdp1 Tfdp2 Tfe3 Tfeb
Tfec Tfg Tfip11 Tfpi Tfpi2 Tfpt Tfr2 Tfrc Tg Tgds Tgfa Tgfb1 Tgfb1i1 Tgfb3 Tgfbr1 Tgfbr2 Tgfbr3 Tgfbrap1 Tgif1 Tgif2 Tgm1 Tgm2 Tgm3 Tgm4 Tgm6
Tgs1 Tgtp1 Tgtp2 Thada Thap1 Thap11 Thap12 Thap2 Thap4 Thap7 Thbd Thbs1 Thbs3 Thbs4 Them4 Them6 Them7 Thg1l Thnsl2 Thoc1 Thoc2 Thoc2l Thoc3 Thoc6 Thop1
Thra Thrap3 Thrb Thsd7a Thtpa Thumpd3 Thyn1 Tia1 Tial1 Tiam1 Ticam1 Tifa Tigar Tigd2 Tigd3 Tigd5 Timcc Timd4 Timeless Timm10 Timm10b Timm13 Timm17a Timm17b Timm21
Timm22 Timm23 Timm29 Timm44 Timm50 Timm8a2 Timm8b Timm9 Timmdc1 Timp1 Timp4 Tinf2 Tiparp Tipin Tiprl Tirap Tjp1 Tjp2 Tk1 Tk2 Tkt Tktl1 Tktl2 Tlcd1 Tlcd2
Tlcd3a Tlcd3b Tlcd4 Tlcd5 Tle1 Tle3 Tle4 Tle5 Tle6 Tlk1 Tlk2 Tln1 Tln2 Tlnrd1 Tlr1 Tlr11 Tlr2 Tlr6 Tlx3 Tm2d1 Tm2d2 Tm6sf1 Tm6sf2 Tm9sf2 Tm9sf3
Tm9sf4 Tma16 Tma7 Tmbim1 Tmbim4 Tmbim6 Tmc3 Tmc4 Tmc5 Tmc6 Tmc8 Tmcc1 Tmcc2 Tmcc3 Tmco1 Tmco4 Tmco6 Tmed1 Tmed10 Tmed2 Tmed3 Tmed4 Tmed5 Tmed6 Tmed7
Tmed8 Tmed9 Tmeff1 Tmeff2 Tmem101 Tmem102 Tmem106a Tmem106b Tmem106c Tmem107 Tmem108 Tmem109 Tmem11 Tmem115 Tmem116 Tmem117 Tmem120a Tmem120b Tmem123 Tmem125 Tmem126a Tmem126b Tmem127 Tmem128 Tmem129
Tmem130 Tmem131 Tmem131l Tmem132a Tmem132b Tmem132c Tmem132e Tmem135 Tmem138 Tmem139 Tmem140 Tmem141 Tmem143 Tmem144 Tmem147 Tmem14a Tmem14c Tmem150a Tmem150c Tmem151a Tmem154 Tmem160 Tmem161a Tmem161b Tmem163
Tmem164 Tmem165 Tmem167 Tmem167b Tmem168 Tmem169 Tmem17 Tmem170 Tmem170b Tmem171 Tmem177 Tmem178b Tmem179b Tmem183a Tmem184a Tmem184b Tmem184c Tmem185a Tmem185b Tmem191 Tmem192 Tmem198 Tmem198b Tmem200a Tmem200b
Tmem201 Tmem203 Tmem205 Tmem208 Tmem209 Tmem210 Tmem214 Tmem216 Tmem217 Tmem217b Tmem218 Tmem219 Tmem220 Tmem221 Tmem222 Tmem223 Tmem229a Tmem229b Tmem230 Tmem231 Tmem232 Tmem235 Tmem237 Tmem240 Tmem242
Tmem243 Tmem245 Tmem247 Tmem248 Tmem253 Tmem256 Tmem258 Tmem259 Tmem260 Tmem263 Tmem266 Tmem267 Tmem268 Tmem269 Tmem270 Tmem273 Tmem33 Tmem35b Tmem37 Tmem38a Tmem38b Tmem39a Tmem39b Tmem40 Tmem41a
Tmem41b Tmem42 Tmem43 Tmem44 Tmem45a Tmem47 Tmem50a Tmem50b Tmem52b Tmem53 Tmem59 Tmem60 Tmem62 Tmem63a Tmem63b Tmem63c Tmem64 Tmem65 Tmem67 Tmem68 Tmem69 Tmem70 Tmem72 Tmem74b Tmem79
Tmem80 Tmem81 Tmem82 Tmem86a Tmem87a Tmem87b Tmem88 Tmem8b Tmem9 Tmem92 Tmem94 Tmem97 Tmem98 Tmem9b Tmf1 Tmigd1 Tmigd3 Tmod1 Tmod2 Tmod3 Tmod4 Tmpo Tmprss11a Tmprss11b Tmprss11e
Tmprss12 Tmprss13 Tmprss7 Tmsb10 Tmsb15b1 Tmsb15b2 Tmsb15l Tmsb4x Tmt1a Tmt1a3 Tmtc1 Tmtc2 Tmtc3 Tmtc4 Tmub1 Tmub2 Tmx1 Tmx2 Tmx4 Tnc Tnfaip1 Tnfaip2 Tnfaip3 Tnfaip6 Tnfaip8
Tnfaip8l1 Tnfaip8l2 Tnfrsf10b Tnfrsf11b Tnfrsf12a Tnfrsf13b Tnfrsf14 Tnfrsf1a Tnfrsf1b Tnfrsf22 Tnfrsf26 Tnfrsf4 Tnfrsf8 Tnfrsf9 Tnfsf11 Tnfsf12 Tnfsf13 Tnfsf4 Tnfsfm13 Tnik Tnip1 Tnip2 Tnk1 Tnk2 Tnks
Tnks2 Tnn Tnni1 Tnni2 Tnni3 Tnnt1 Tnnt2 Tnnt3 Tnpo1 Tnpo2 Tnpo3 Tnr Tnrc18 Tnrc6b Tnrc6c Tns1 Tns2 Tns3 Tns4 Tob1 Tob2 Toe1 Togaram1 Togaram2 Tollip
Tom1 Tom1l1 Tom1l2 Tomm20 Tomm22 Tomm34 Tomm40 Tomm40l Tomm5 Tomm6 Tomm7 Tomm70a Top1 Top1mt Top2a Top2b Top3a Top3b Top6bl Topbp1 Topors Tor1aip1 Tor1aip2 Tor1b Tor2a
Tor3a Tor4a Tox Tox3 Tox4 Tp63 Tpbg Tpbgl Tpbpa Tpcn1 Tpd52 Tpd52l1 Tpd52l2 Tpgs1 Tpgs2 Tph1 Tph2 Tpi1 Tpk1 Tpm1 Tpm2 Tpm3 Tpm4 Tpmt Tpp1
Tpp2 Tppp Tppp2 Tppp3 Tpr Tpra1 Tprg1 Tprg1l Tprkb Tprn Tpst1 Tpst2 Tpt1 Tpx2 Tra2a Tra2b Trabd Trabd2b Traf2 Traf3ip2 Traf3ip3 Traf4 Traf5 Traf6 Traf7
Trafd1 Traip Traj13 Traj22 Traj28 Traj29 Traj32 Traj33 Traj35 Traj37 Traj38 Traj46 Traj47 Traj5 Traj58 Trak1 Trak2 Tram1 Tram2 Trank1 Trap1 Trap1a Trappc1 Trappc10 Trappc11
Trappc12 Trappc13 Trappc14 Trappc2 Trappc2b Trappc2l Trappc3 Trappc3l Trappc4 Trappc5 Trappc6a Trappc6b Trappc8 Trappc9 Trarg1 Trat1 Trav21-dv12 Trbj2-1 Trbj2-2 Trbv12-2 Trbv29 Trbv31 Trdmt1 Trdv1 Trdv4
Treml2 Treml4 Trex1 Trf Trgv5 Trgv7 Trhde Triap1 Trib1 Trib2 Trib3 Tril Trim11 Trim12c Trim13 Trim14 Trim2 Trim23 Trim24 Trim27 Trim28 Trim3 Trim30a Trim30d Trim32
Trim34a Trim35 Trim36 Trim37 Trim43a Trim43b Trim43c Trim44 Trim46 Trim47 Trim50 Trim52 Trim54 Trim55 Trim56 Trim59 Trim6 Trim63 Trim65 Trim66 Trim69 Trim7 Trim71 Trim8 Trim80
Trim9 Triml2 Trio Triobp Trip10 Trip11 Trip12 Trip13 Trip4 Trip6 Trir Trit1 Trmo Trmt1 Trmt10a Trmt10b Trmt10c Trmt112 Trmt13 Trmt1l Trmt2a Trmt2b Trmt44 Trmt5 Trmt6
Trmt61a Trmt9b Trmu Trnau1ap Trnp1 Trnt1 Tro Troap Trp53 Trp53bp1 Trp53bp2 Trp53i13 Trp53inp1 Trp53inp2 Trp53rka Trp53rkb Trp73 Trpa1 Trpc1 Trpc3 Trpc4 Trpc4ap Trpc5os Trpc6 Trpc7
Trpm1 Trpm2 Trpm3 Trpm5 Trpm6 Trpm7 Trpm8 Trps1 Trpv2 Trpv4 Trrap Trub1 Trub2 Try10 Try4 Tsacc Tsc1 Tsc2 Tsc22d1 Tsc22d2 Tsc22d3 Tsc22d4 Tsen15 Tsen2 Tsen34
Tsen54 Tsfm Tsg101 Tsga10 Tsga13 Tshr Tshz2 Tshz3 Tsks Tsku Tsn Tsnax Tsnaxip1 Tspan1 Tspan10 Tspan13 Tspan14 Tspan17 Tspan18 Tspan3 Tspan31 Tspan32 Tspan33 Tspan4 Tspan5
Tspan9 Tspear Tspo Tspo2 Tspyl1 Tspyl2 Tspyl4 Tspyl5 Tsr1 Tsr2 Tsr3 Tssc4 Tssk4 Tssk5 Tssk6 Tst Tstd1 Tstd2 Ttc1 Ttc12 Ttc13 Ttc14 Ttc17 Ttc19 Ttc21a
Ttc21b Ttc23 Ttc23l Ttc24 Ttc27 Ttc28 Ttc29 Ttc32 Ttc33 Ttc36 Ttc38 Ttc39a Ttc39b Ttc39c Ttc39d Ttc4 Ttc41 Ttc5 Ttc7 Ttc8 Ttc9 Ttc9b Ttc9c Ttf1 Ttf2
Tti1 Tti2 Ttk Ttl Ttll1 Ttll10 Ttll11 Ttll12 Ttll13 Ttll3 Ttll4 Ttll5 Ttll7 Ttll9 Ttn Ttpa Ttpal Ttr Ttyh1 Ttyh3 Tuba1a Tuba1b Tuba1c Tuba3a Tuba4a
Tubb2a Tubb2b Tubb3 Tubb4b Tubb5 Tubb6 Tubd1 Tube1 Tubg1 Tubg2 Tubgcp2 Tubgcp3 Tubgcp4 Tubgcp5 Tubgcp6 Tufm Tuft1 Tulp1 Tulp2 Tulp4 Tunar Tusc3 Tut1 Tut4 Tut7
Tvp23a Tvp23b Twf1 Twf2 Twnk Twsg1 Txk Txlna Txlnb Txlng Txn1 Txn2 Txndc11 Txndc12 Txndc16 Txndc17 Txndc2 Txndc5 Txndc8 Txndc9 Txnip Txnl1 Txnl4a Txnl4b Txnrd1
Txnrd2 Tyk2 Tyms Tyr Tyro3 Tyrp1 Tysnd1 Tyw1 Tyw2 Tyw3 Tyw5 Tzmp1 U2af1 U2af1l4 U2af2 U2surp Uaca Uap1 Uap1l1 Uba1 Uba2 Uba3 Uba5 Uba52 Uba6
Uba7 Ubac1 Ubac2 Ubald1 Ubald2 Ubap1 Ubap1l Ubap2 Ubap2l Ubb Ubc Ube2a Ube2b Ube2c Ube2d1 Ube2d2a Ube2d2b Ube2d3 Ube2e1 Ube2e2 Ube2e3 Ube2f Ube2fb Ube2g1 Ube2g2
Ube2h Ube2i Ube2j1 Ube2j2 Ube2k Ube2l3 Ube2l6 Ube2m Ube2n Ube2o Ube2q1 Ube2q2 Ube2ql1 Ube2r2 Ube2s Ube2t Ube2u Ube2v1 Ube2v2 Ube2w Ube2z Ube3a Ube3b Ube3c Ube3d
Ube4a Ubfd1 Ubl3 Ubl4a Ubl5 Ublcp1 Ubn1 Ubn2 Ubp1 Ubqln1 Ubqln2 Ubqln4 Ubr1 Ubr2 Ubr3 Ubr4 Ubr5 Ubr7 Ubtd1 Ubtfl1 Ubxn1 Ubxn11 Ubxn2a Ubxn2b Ubxn4
Ubxn6 Ubxn7 Uchl1 Uchl5 Uck1 Uck2 Uckl1 Ucp2 Uevld Ufc1 Ufl1 Ufm1 Ufsp1 Ufsp2 Ugcg Ugdh Uggt1 Uggt2 Ugp2 Ugt1a1 Ugt1a10 Ugt1a2 Ugt1a5 Ugt1a6a Ugt1a9
Ugt2a1 Ugt2b34 Ugt2b35 Ugt3a1 Ugt8a Uhmk1 Uhrf1 Uhrf2 Uimc1 Ulk1 Ulk2 Ulk4 Umad1 Umodl1 Umps Unc119 Unc119b Unc13a Unc13b Unc13d Unc45a Unc45b Unc50 Unc5a Unc5b
Unc5c Unc5cl Unc79 Unc93b1 Uncx Ung Unk Unkl Upb1 Upf1 Upf2 Upf3b Upk1b Upk2 Upk3a Upk3bl Upp1 Upp2 Uprt Uqcc1 Uqcc2 Uqcc3 Uqcc4 Uqcc5 Uqcc6
Uqcr10 Uqcr11 Uqcrb Uqcrc1 Uqcrc2 Uqcrh Uqcrq Urb1 Urb2 Urgcp Uri1 Urm1 Urod Uros Usb1 Use1 Usf1 Usf2 Usf3 Ush1c Ush1g Ush2a Ushbp1 Uso1 Usp1
Usp10 Usp12 Usp13 Usp14 Usp15 Usp16 Usp18 Usp19 Usp2 Usp20 Usp21 Usp22 Usp24 Usp25 Usp28 Usp29 Usp3 Usp30 Usp31 Usp32 Usp33 Usp34 Usp35 Usp36 Usp37
Usp38 Usp39 Usp4 Usp40 Usp42 Usp43 Usp44 Usp45 Usp46 Usp47 Usp48 Usp49 Usp5 Usp53 Usp54 Usp6nl Usp8 Usp9x Uspl1 Ust Utf1 Utp11 Utp14a Utp15 Utp18
Utp20 Utp23 Utp25 Utp3 Utp4 Utp6 Utrn Uty Uvrag Uvssa Uxs1 Uxt Vac14 Vamp1 Vamp2 Vamp4 Vamp8 Vangl1 Vangl2 Vapa Vapb Vars1 Vars2 Vash1 Vash2
Vasn Vasp Vat1 Vat1l Vav1 Vav2 Vav3 Vax1 Vax2 Vbp1 Vcam1 Vcan Vcf2 Vcl Vcp Vcpip1 Vcpkmt Vdac1 Vdac2 Vdac3 Vdr Vegfa Vegfb Vegfc Vegfd
Veph1 Vezt Vgll1 Vgll3 Vgll4 Vhl Vil1 Vill Vim Vinac1 Vipas39 Vipr1 Virma Vit Vkorc1 Vkorc1l1 Vldlr Vma12 Vma21 Vma22 Vmac Vmn1r11 Vmn1r15 Vmn1r18 Vmn1r192
Vmn1r197 Vmn1r199 Vmn1r223 Vmn1r26 Vmn1r4 Vmn1r77 Vmn2r101 Vmn2r102 Vmn2r103 Vmn2r107 Vmn2r108 Vmn2r109 Vmn2r11 Vmn2r112 Vmn2r124 Vmn2r24 Vmn2r86 Vmp1 Vnn1 Vpreb1a Vpreb1b Vps11 Vps13b Vps13c Vps13d
Vps16 Vps18 Vps25 Vps26a Vps26b Vps28 Vps29 Vps33a Vps33b Vps35 Vps35l Vps36 Vps37a Vps37d Vps39 Vps41 Vps45 Vps4a Vps4b Vps50 Vps51 Vps53 Vps54 Vps72 Vps8
Vps9d1 Vrk1 Vrk2 Vrk3 Vrtn Vsig10 Vsig10l Vsig10l2 Vsig8 Vsir Vsnl1 Vstm2a Vstm2l Vstm5 Vsx1 Vsx2 Vta1 Vti1a Vti1b Vtn Vwa1 Vwa3a Vwa3b Vwa5a Vwc2
Vwc2l Vwce Vwde Vwf Wac Wapl Wars1 Wasf1 Wasf2 Wasf3 Washc1 Washc2 Washc3 Washc4 Washc5 Wasl Wbp1 Wbp11 Wbp1l Wbp2 Wbp4 Wdcp Wdfy1 Wdfy2 Wdfy3
Wdhd1 Wdpcp Wdr1 Wdr11 Wdr12 Wdr13 Wdr17 Wdr18 Wdr19 Wdr24 Wdr25 Wdr26 Wdr27 Wdr3 Wdr31 Wdr33 Wdr35 Wdr36 Wdr37 Wdr38 Wdr4 Wdr41 Wdr43 Wdr44 Wdr45
Wdr45b Wdr47 Wdr48 Wdr5 Wdr53 Wdr55 Wdr59 Wdr5b Wdr6 Wdr62 Wdr7 Wdr70 Wdr72 Wdr73 Wdr74 Wdr75 Wdr76 Wdr77 Wdr81 Wdr82 Wdr83 Wdr83os Wdr86 Wdr89 Wdr90
Wdr93 Wdr95 Wdsub1 Wdtc1 Wfdc15a Wfdc2 Wfdc21 Wfdc5 Wfdc6a Wfdc8 Wfikkn1 Wfs1 Whamm Whrn Wif1 Wipf1 Wipf2 Wipf3 Wipi1 Wipi2 Wiz Wls Wnk1 Wnk2 Wnk3
Wnk4 Wnt1 Wnt10a Wnt11 Wnt16 Wnt5b Wnt7a Wnt8a Wnt9a Wrap53 Wrap73 Wrn Wrnip1 Wsb1 Wsb2 Wscd2 Wtap Wtip Wwc1 Wwc2 Wwox Wwp1 Wwtr1 Xab2 Xaf1
Xbp1 Xcl1 Xiap Xkr4 Xkr5 Xkr6 Xndc1 Xntrpc Xpa Xpc Xpnpep1 Xpnpep2 Xpnpep3 Xpo1 Xpo4 Xpo5 Xpo6 Xpo7 Xpot Xpr1 Xrcc1 Xrcc2 Xrcc3 Xrcc4 Xrcc5
Xrcc6 Xrn1 Xrn2 Xrra1 Xtbd1 Xxylt1 Xylb Xylt1 Yae1d1 Yaf2 Yap1 Yars2 Ybey Ybx1 Ybx3 Ydjc Yeats4 Yes1 Yif1a Yif1b Yipf1 Yipf2 Yipf3 Yipf4 Yipf5
Yipf6 Yjefn3 Yju2 Yju2b Ykt6 Ylpm1 Yme1l1 Ypel1 Ypel2 Ypel3 Ypel5 Yrdc Ythdc1 Ythdc2 Ythdf1 Ythdf2 Ythdf3 Ywhab Ywhae Ywhag Ywhah Ywhaq Ywhaz Yy1 Yy2
Zap70 Zar1l Zbed3 Zbed4 Zbed6 Zbtb1 Zbtb10 Zbtb11 Zbtb12 Zbtb14 Zbtb16 Zbtb17 Zbtb18 Zbtb2 Zbtb20 Zbtb22 Zbtb24 Zbtb25 Zbtb26 Zbtb3 Zbtb32 Zbtb34 Zbtb37 Zbtb38 Zbtb39
Zbtb4 Zbtb40 Zbtb41 Zbtb43 Zbtb44 Zbtb45 Zbtb48 Zbtb49 Zbtb5 Zbtb6 Zbtb7a Zbtb7b Zbtb7c Zbtb8a Zc2hc1a Zc2hc1b Zc2hc1c Zc3h10 Zc3h11a Zc3h12a Zc3h12c Zc3h13 Zc3h14 Zc3h15 Zc3h18
Zc3h4 Zc3h6 Zc3h7a Zc3h7b Zc3h8 Zc3hav1 Zc3hav1l Zc3hc1 Zc4h2 Zcchc10 Zcchc14 Zcchc17 Zcchc18 Zcchc2 Zcchc24 Zcchc3 Zcchc4 Zcchc7 Zcchc8 Zcchc9 Zcrb1 Zcwpw1 Zdbf2 Zdhhc1 Zdhhc12
Zdhhc14 Zdhhc15 Zdhhc16 Zdhhc17 Zdhhc18 Zdhhc19 Zdhhc2 Zdhhc20 Zdhhc21 Zdhhc23 Zdhhc24 Zdhhc3 Zdhhc4 Zdhhc5 Zdhhc7 Zdhhc9 Zeb1 Zeb2 Zer1 Zfand2a Zfand3 Zfand4 Zfand5 Zfand6 Zfat
Zfc3h1 Zfhx2 Zfhx3 Zfhx4 Zfp1 Zfp1000 Zfp1003 Zfp1004 Zfp1005 Zfp1006 Zfp1008 Zfp101 Zfp105 Zfp106 Zfp11 Zfp110 Zfp111 Zfp112 Zfp113 Zfp114 Zfp119a Zfp12 Zfp120 Zfp128 Zfp13
Zfp141 Zfp142 Zfp143 Zfp146 Zfp148 Zfp157 Zfp160 Zfp169 Zfp174 Zfp180 Zfp182 Zfp184 Zfp185 Zfp189 Zfp2 Zfp202 Zfp207 Zfp212 Zfp213 Zfp217 Zfp219 Zfp229 Zfp235 Zfp236 Zfp239
Zfp24 Zfp248 Zfp251 Zfp260 Zfp263 Zfp266 Zfp267 Zfp27 Zfp273 Zfp276 Zfp277 Zfp28 Zfp280d Zfp281 Zfp286 Zfp292 Zfp296 Zfp318 Zfp319 Zfp322a Zfp324 Zfp326 Zfp329 Zfp334 Zfp335
Zfp341 Zfp345 Zfp346 Zfp35 Zfp352 Zfp354a Zfp354b Zfp354c Zfp358 Zfp36 Zfp365 Zfp367 Zfp369 Zfp36l1 Zfp36l2 Zfp36l3 Zfp37 Zfp382 Zfp384 Zfp385a Zfp385b Zfp385c Zfp386 Zfp39 Zfp395
Zfp397 Zfp398 Zfp407 Zfp408 Zfp41 Zfp410 Zfp414 Zfp418 Zfp420 Zfp422 Zfp423 Zfp426 Zfp428 Zfp438 Zfp442 Zfp444 Zfp446 Zfp449 Zfp451 Zfp454 Zfp455 Zfp456 Zfp457 Zfp458 Zfp459
Zfp46 Zfp462 Zfp467 Zfp472 Zfp473 Zfp493 Zfp503 Zfp507 Zfp512 Zfp512b Zfp513 Zfp516 Zfp518a Zfp518b Zfp521 Zfp524 Zfp526 Zfp532 Zfp536 Zfp54 Zfp551 Zfp553 Zfp558 Zfp560 Zfp563
Zfp566 Zfp568 Zfp57 Zfp574 Zfp575 Zfp579 Zfp58 Zfp580 Zfp583 Zfp593os Zfp595 Zfp597 Zfp598 Zfp599 Zfp60 Zfp605 Zfp606 Zfp607b Zfp608 Zfp609 Zfp61 Zfp619 Zfp62 Zfp622 Zfp623
Zfp628 Zfp629 Zfp637 Zfp638 Zfp639 Zfp64 Zfp641 Zfp644 Zfp646 Zfp65 Zfp652 Zfp653 Zfp654 Zfp658 Zfp661 Zfp663 Zfp664 Zfp667 Zfp668 Zfp672 Zfp68 Zfp683 Zfp687 Zfp688 Zfp689
Zfp69 Zfp691 Zfp692 Zfp696 Zfp7 Zfp703 Zfp704 Zfp706 Zfp707 Zfp708 Zfp710 Zfp712 Zfp715 Zfp719 Zfp729a Zfp729b Zfp735 Zfp738 Zfp74 Zfp740 Zfp746 Zfp747 Zfp747l1 Zfp748 Zfp750
Zfp759 Zfp760 Zfp763 Zfp764 Zfp764l1 Zfp768 Zfp770 Zfp771 Zfp773 Zfp777 Zfp78 Zfp784 Zfp786 Zfp787 Zfp788 Zfp790 Zfp791 Zfp799 Zfp800 Zfp809 Zfp81 Zfp810 Zfp811 Zfp819 Zfp82
Zfp820 Zfp821 Zfp825 Zfp827 Zfp830 Zfp839 Zfp84 Zfp846 Zfp85 Zfp850 Zfp865 Zfp866 Zfp867 Zfp868 Zfp87 Zfp871 Zfp874a Zfp874b Zfp879 Zfp882 Zfp91 Zfp932 Zfp933 Zfp935 Zfp936
Zfp937 Zfp94 Zfp940 Zfp943 Zfp945 Zfp946 Zfp947 Zfp948 Zfp949 Zfp950 Zfp952 Zfp954 Zfp956 Zfp958 Zfp959 Zfp960 Zfp961 Zfp963 Zfp971 Zfp972 Zfp975 Zfp976 Zfp977 Zfp981 Zfp982
Zfp988 Zfp994 Zfp995 Zfp998 Zfpl1 Zfpm1 Zfr Zfyve1 Zfyve16 Zfyve19 Zfyve21 Zfyve26 Zfyve27 Zfyve28 Zfyve9 Zglp1 Zgpat Zgrf1 Zhx1 Zhx2 Zhx3 Zic3 Zic4 Zic5 Zik1
Zim1 Zkscan1 Zkscan14 Zkscan17 Zkscan2 Zkscan3 Zkscan4 Zkscan5 Zkscan6 Zkscan8 Zmat1 Zmat2 Zmat3 Zmat4 Zmat5 Zmiz1 Zmiz2 Zmpste24 Zmym1 Zmym2 Zmym3 Zmym4 Zmym5 Zmym6 Zmynd10
Zmynd11 Zmynd12 Zmynd15 Zmynd19 Zmynd8 Znfx1 Zng1 Znhit1 Znhit2 Znhit3 Znhit6 Znrd2 Znrf1 Znrf2 Znrf3 Zp3 Zpld1 Zpr1 Zranb1 Zranb2 Zranb3 Zrsr2 Zrsr2-ps1 Zscan10 Zscan12
Zscan2 Zscan20 Zscan21 Zscan22 Zscan25 Zscan26 Zscan29 Zscan30 Zswim1 Zswim2 Zswim3 Zswim4 Zswim6 Zswim7 Zswim8 Zswim9 Zup1 Zw10 Zwilch Zwint Zxdc Zyg11a Zyg11b Zyx Zzef1
Zzz3
